Transcription factor: SHOX2 (SHOX homeobox 2)
Species: Homo sapiens
Database: ChEA3 tissue library, ovary
Content: genes co-expressed with the factor in samples of this tissue

Co-expressed genes (300):
MYT1, RP11-3K24.1, TIMD4, TMEM145, KRT37, AGFG2, EFCAB14P1, FTH1P22, PLD4, BACH2, KRTAP3-2, KRTAP3-3, ADAT2, RP11-486B10.4, MC3R, RP11-30P21.2, OR7E159P, SRPK2P1, RP11-702F3.2, MTATP6P7, MTCO2P11, RP11-395A23.1, OR4A41P, MKNK2P1, VN1R76P,
CEACAMP9, NCKAP5L, CTD-2014N11.2, RP11-629B11.4, OR7E89P, ZSWIM5P1, RP11-91J3.1, RP11-688H10.1, RP11-665E10.5, OR5B3, TRAV1-1, GCSHP2, RP11-760D2.13, POLE, RP11-365D9.1, XPO6P1, MTND5P35, SPATA31D2P, OR4E2, KRTAP16-1, ZPBP2, KRT18P51, GPHB5, CLDN18, ARHGAP40,
AE000660.4, DPRXP3, TMEM196, RP11-864G5.1, ZFRP1, CTD-2381F24.1, KASH5, ZNF177, RP11-485B17.9, RP11-64C12.3, RP11-1082I11.2, MFSD1P1, SKP1P3, RP11-822E23.5, OR7E157P, YWHAQP5, KLHL10, DDX43P1, OR51S1, AC004987.9, OR6V1, TMEM207, MEAK7, MED15P6, PBX2P1,
MYLK4, ST6GALNAC2P1, OR7E116P, SEPTIN14P19, CTC-281F24.3, PIGUP1, UBE2V1P6, C11orf24, SMO, FP325331.1, DPH3P1, P2RY10, RP11-18M17.1, LINC00266-2P, HECA, SPANXN1, DNAJC8P1, HM190170.1, POU5F1P4, FAM167A, OR7E126P, OR14J1, SGSM1, CTD-2158P22.1, ANKK1,
SLC35D3, RP11-686G8.1, NPAP1P6, PMS2P4, KLK12, H2AZP4, FBXO31, ANKDD1B, RPL23AP25, RP11-399K21.5, AC009963.5, DENND2C, TMEM31, CDC27P1, CCR12P, RP11-481K16.2, OSTCP8, AC104297.1, WFDC11, CICP26, TRIM60P18, UQCRHP1, UCN3, OR6L2P, FABP2,
RP11-1042B17.1, AC010240.3, HNRNPA1P58, ZSWIM8, ATP2C2, ZNF423, MTND1P28, RPL36AP43, KLRC3, SBK3, CAMK2N1, RP11-165N19.2, AC105342.1, IL17RE, CALCA, RPL7AP26, RP1-102E24.6, CALY, MUC20P1, BSN, RP11-330H6.5, ASIC4, BCAS2P2, OR52Y1P, RP11-23F23.3,
KB-1410C5.1, SLC22A17, AC114755.3, RTL8A, SIGLEC17P, CTD-2616J11.11, ZNF75BP, TMEM278, RP1-99E18.2, FEV, RP11-428G5.7, TEX13C, RP13-150K15.1, AP000349.1, AP000349.2, SLC9A8, RP11-414C16.1, AL138479.3, IFFO2, KRTAP2-4, MTND5P6, TMX2-CTNND1, SGCA, SCLY, ZNF831,
GOLGA8T, KCNK4, KRT8P31, TBC1D4, ASCL1, TRAV8-3, FBXL20, RP11-309P22.1, OCIAD1, CRYBA2, CD33, RPUSD1, SNX29P1, RP11-67H24.1, RP11-369K16.1, GPR142, RP1-203C2.2, RP11-503N18.5, PHETA1, HNRNPA1P49, WNT9B, CDK10, OR51F3P, BCRP1, KRT8P30,
GGTLC2, RAB35, SHANK1, RIC8B, CELF3, RP11-313I2.13, MRPL53, OR4A19P, TNRC18P1, RP11-583F24.6, GAPDHP71, SPTBN5, ATP6V0CP3, CCDC7, RBMXP2, GRAMD1C, SERPINA9, ZNF10, CLEC3A, CASTOR3P, ATP7A, BTBD10P1, LHFPL4, GTF2IRD2P1, EEPD1,
IHH, ZDHHC14, MARCHF3, CNGB1, FXYD7, KCNH6, RPL29P3, ANO8, ARIH1, RSPH6A, OR2A25, CDON, LY6G5C, NOS3, RP11-312B18.1, JAKMIP2, FGFR3P5, CD28, NAT14, AC005517.3, MRPL43, FAR1P1, RP3-499B10.3, CCDC144NL, PNISR,
ASCL3, MTERF4, CTC-518B2.8, ADRB3, ZNF77, TMEM210, SIGLEC20P, INSM1, MUC13, SYNPR, DDX53, PBLD, RNF7P1, TOB2, URGCP, RP13-401N8.3, RP11-444E17.6, OR7E91P, PPP2R2B, AC090602.2, GATA1, RPL10AP1, HNRNPA3P11, KRT40, ZNF90P1,
C2CD4B, CDH17, SIGLEC12, OR4K7P, STX7, SP3P, AKAP8, RFX2, SMURF1, STIMATE-MUSTN1, ANKLE2, EVPL, TEKT5, METTL14, AC243687.1, MROH1, SHISAL1, LASP1NB, GOLGA5P1, DNAI4, RP11-368M16.5, RP11-95P9.1, HERC2P5, ZNF276, CSMD2
